Organism: Homo sapiens
Source: Harmonizome dataset GeneRIF Biological Term Annotations
Set type: biological term
Association: gene-biological term associations from literature-supported statements describing functions of genes
Measurement: association by literature curation

Genes (35):
PAWR BIRC5 BIRC2 CYCS APP MTCH1 TRAF2 NFKB1 HTRA2 BIRC6 BAX BIRC7 BIRC3 E2F1 SEPTIN4 MKI67 LRIG1 CASP9 RIPK1 NUDT6 TRAF3 LTBR TP53 TNFSF10 TNF
APAF1 CASP3 NAIP PRKCA PML DIABLO XIAP BAK1 CASP6 PTEN

Gene set: smac
